Compound: PD227518
Species: Homo sapiens
Database: Probes & Drugs

Targets (5):
- ALDH1A1 (aldehyde dehydrogenase 1 family member A1): biochemical pActivity 4.45
- HSD17B10 (hydroxysteroid 17-beta dehydrogenase 10): biochemical pActivity 4.6
- IMPA1 (inositol monophosphatase 1): biochemical pActivity 4.85
- HPGD (15-hydroxyprostaglandin dehydrogenase): biochemical pActivity 5.75
- AMPC: biochemical pActivity 5.95
